Organism: Homo sapiens
Source: DSigDB
Evidence: text mining of abstracts

Genes named with it (4):
- SETD2 (SET domain containing 2, histone lysine methyltransferase): PMID 24376825, 21801958, 22374673, 21777345, 21936051, 22399494
- TYR (tyrosinase): PMID 22047208, 24070617, 21993536, 24328319, 20645747, 23411395
- VEGFA (vascular endothelial growth factor A): PMID 21801958, 20930171, 23063224, 21936051, 21621825, 22399494
- FAAH (fatty acid amide hydrolase): PMID 21801958, 20930171, 21777345, 23063224, 23826644, 21936051

Compound: Mimosine
